Organism: Homo sapiens
Source: Enrichr library DisGeNET
Set type: genes associated with a disease
Resource: https://www.disgenet.org

Genes (334):
AAAS, ABCF1, ABL1, ABO, ACP1, ADIPOQ, ADRB1, ADRB2, AITD1, AKT1, ANXA3, APP, AQP4, ARID5B, ATP6V1G2-DDX39B, ATXN2, B3GNT2, BACH2, BAK1, BAX, BCL2, BIRC3, BTG2, BTNL2, BW35,
BW62, C1QTNF6, C4A, C4B, CACNA1S, CALR, CAMP, CARD14, CASP8, CASP9, CASR, CCDC6, CCHCR1, CCL4, CCL4L1, CCL4L2, CCL5, CCN1, CCR5, CD14, CD19, CD274, CD28, CD34, CD40,
CD83, CDKN2A, CDR3, CDSN, CEP128, CEP43, CETN1, CHRM3, CREBBP, CTLA4, CXCL10, CXCL13, CXCL8, CXCL9, CXCR3, CXCR4, CXCR5, CXCR6, CYP19A1, CYP1A1, CYP27B1, CYP2R1, DBP, DCT, DDX39B,
DICER1, DIO1, DIO2, DLL4, DNMT1, DOCK11, EARS2, ECD, EDN1, EDNRA, ESR1, ESR2, ETS1, F3, F9, FAS, FASLG, FCER2, FCGR2A, FCGR3A, FCGR3B, FCRL1, FCRL3, FCRL5, FCRLA,
FKBP1A, FLNA, FLT1, FLVCR1, FOXD3, FOXP3, FUT2, GABRA3, GAD1, GAD2, GAST, GATA3, GC, GHRL, GLUL, GNL1, GPR174, GRB2, GRD2, GSTK1, GSTM1, GYPA, GYPB, GYPE, HCG22,
HCP5, HDAC2, HDLBP, HIF1A, HLA-A, HLA-B, HLA-C, HLA-DOA, HLA-DPB1, HLA-DQA1, HLA-DQA2, HLA-DQB1, HLA-DRB1, HLA-DRB3, HLA-DRB4, HLA-G, HLA-J, HSPA1A, HSPA1B, HSPA2, HSPA4, HT, ICA1, ICAM1, ICOS,
ID1, IFIH1, IFNA1, IFNA13, IFNA2, IFNG, IGF1, IGF1R, IKZF3, IL10, IL12A, IL12B, IL13, IL15, IL16, IL17A, IL17C, IL17D, IL17F, IL18, IL1A, IL1B, IL1RN, IL2, IL21,
IL21R, IL22, IL23A, IL23R, IL2RA, IL3, IL37, IL4, IL4R, IL5, IL6, INS, INS-IGF2, INSL3, ISG20, ITGAE, ITGAM, ITGB1, ITGB2, ITM2A, ITPR3, IYD, JSRP1, KCNJ18, KDM6A,
KIR3DL1, KLRC1, LGALS9, LINC01193, LOC105369230, LPP, LTA, LTBR, MAGI3, MBL2, MEN1, MIF, MIR125A, MIR210, MIR221, MIR346, MIR3681HG, MMEL1, MOG, MTOR, MUC22, MYC, NCAM1, NCR3, NELFE,
NKX2-1, NOS3, NOTCH4, NOX3, NRXN3, PAX8, PCNA, PDCD1, PDLIM7, PDZK1, PHLDB2, PIK3CA, PIK3CB, PIK3CD, PIK3CG, PLA2G1B, PLA2G2A, PLA2G6, PMEL, POLB, POLR1HASP, PPARG, PPIG, PRDX5, PRICKLE1,
PROK1, PROK2, PRR3, PSMB8, PSMB9, PSORS1C1, PTCH1, PTDSS1, PTGDS, PTPN12, PTPN21, PTPN22, QPCT, RAC2, RBM45, RET, RNASET2, S100A1, S100B, SCD, SCGB3A2, SDF4, SEL1L, SELL, SH2B3,
SH2D1A, SLA, SLAMF6, SLC26A3, SLC26A4, SLC3A2, SLC5A5, SLCO6A1, SNHG32, SOCS3, SP1, SPP1, SS18L1, SSB, SST, SSTR2, ST3GAL1, ST6GAL1, STAT4, STAT6, SUMO4, TAB2, TAP1, TAP2, TAS2R38,
TBX21, TCF19, TEKT1, TG, TGFB1, TGM2, THRB, TLR1, TLR10, TLR6, TNF, TNFAIP3, TNFRSF1B, TNFRSF25, TP53, TPO, TRBV20OR9-2, TRH, TRIM21, TSBP1, TSHR, TSPO, TTR, TYRP1, UBASH3A,
UGDH, VAV3, VDR, VEGFA, WARS1, WARS2, WDR11, WG, ZFAT

Set: Graves Disease
